# positive regulation of chondrocyte differentiation

Organism: Homo sapiens
Source: Harmonizome dataset GO Biological Process Annotations 2025
Set type: biological process
Association: gene-biological process associations from curated gene annotations
Measurement: association by literature curation

Any process that activates or increases the frequency, rate or extent of chondrocyte differentiation. (Gene Ontology, GO_0032332)

Genes (11):
- ZBTB16 (zinc finger and BTB domain containing 16)
- HOXA11 (homeobox A11)
- GDF6 (growth differentiation factor 6)
- SOX9 (SRY-box transcription factor 9)
- SOX5 (SRY-box transcription factor 5)
- ACVRL1 (activin A receptor like type 1)
- BMPR1B (bone morphogenetic protein receptor type 1B)
- SOX6 (SRY-box transcription factor 6)
- LOXL2 (lysyl oxidase like 2)
- GDF5 (growth differentiation factor 5)
- PKDCC (protein kinase domain containing, cytoplasmic)

Link: http://amigo.geneontology.org/amigo/term/GO:0032332
